sarcoidosis
Homo sapiens, Alliance of Genome Resources disease annotations

A hypersensitivity reaction type IV disease characterized by the growth of collections of inflammatory cells (granulomas) in multiple organs.

Identifier: DOID:11335
Synonyms: Besnier Boeck disease; Besnier Boeck Schaumann Syndrome; Boeck's Disease; Boeck's Sarcoid; Boeck Disease; Boeck Sarcoid
Parent terms: is a lymphoproliferative syndrome; is a hypersensitivity reaction type IV disease
Child terms with annotated genes: uveoparotid fever (1); pulmonary sarcoidosis (41); Early-Onset Sarcoidosis (1)
Evidence codes: IAGP association of genotype and phenotype; IDA direct assay; IEP expression pattern

Associated genes (23):
- ACE (angiotensin I converting enzyme): implicated, IDA PMID:6287584; IAGP PMID:29229112; IAGP PMID:18496980; 1 more | marker, IEP PMID:183595
- AGTR1 (angiotensin II receptor type 1): implicated, IAGP PMID:20560294
- BTNL2 (butyrophilin like 2): implicated, IAGP PMID:22991420; IAGP
- CCL17 (C-C motif chemokine ligand 17): marker, IEP PMID:17949965
- CCR2 (C-C motif chemokine receptor 2): implicated, IAGP PMID:18513341
- CCR5 (C-C motif chemokine receptor 5): implicated, IAGP PMID:18311470
- CD14 (CD14 molecule): implicated, IAGP PMID:20430603 | marker, IEP PMID:20430603
- CDKN1A (cyclin dependent kinase inhibitor 1A): marker, IEP PMID:12885947
- CFH (complement factor H): implicated, IAGP PMID:23497844
- CHIT1 (chitinase 1): marker, IEP PMID:17631992
- CMA1 (chymase 1): implicated, IAGP PMID:16446531
- CTLA4 (cytotoxic T-lymphocyte associated protein 4): implicated, IAGP PMID:14620161
- CTSS (cathepsin S): marker, IEP PMID:32476947
- HLA-B (major histocompatibility complex, class I, B): implicated, IAGP PMID:23808178
- HLA-DQB1 (major histocompatibility complex, class II, DQ beta 1): implicated, IAGP PMID:9659531
- HLA-DRB1 (major histocompatibility complex, class II, DR beta 1): implicated, IAGP PMID:22991420; IAGP PMID:14508706; IAGP
- HP (haptoglobin): marker, IEP PMID:17446058
- IFNA17 (interferon alpha 17): implicated, IAGP PMID:15004750
- IL18 (interleukin 18): marker, IEP PMID:17015003
- IL23R (interleukin 23 receptor): implicated, IAGP PMID:21846945
- PTGS2 (prostaglandin-endoperoxide synthase 2): marker, IEP PMID:14511257 | implicated, IAGP PMID:19042116
- SFTPD (surfactant protein D): marker, IEP PMID:20151281
- SLC11A1 (solute carrier family 11 member 1): implicated, IAGP PMID:22160516

Shown not to apply (1):
- AGTR1 : not implicated, IAGP PMID:21319597

Further genes annotated to more specific terms (38):
CXCL9, TNF, NOS2, CXCL11, LTA, SFTPA1, DEFB1, ABO, GC, DEFB4A, CXCL10, HMOX1, CRP, CXCL5, CHI3L1, TGFB1, NTF3, CCL19, ADA, CCR7, VIP, NR3C1, CCL5, CFTR, NGF,
IL1RN, TLR2, C3, IL18R1, CXCR3, NOD2, IL15, TNFRSF1B, NTRK1, TNC, MUC1, BDNF, EGR1
